Charcot-Marie-Tooth disease dominant intermediate G
Xenopus tropicalis, Alliance of Genome Resources disease annotations

A Charcot-Marie-Tooth disease intermediate type that has material basis in heterozygous mutation in the NEFL gene on chromosome 8p21.

Identifier: DOID:0080294
Parent terms: is a Charcot-Marie-Tooth disease intermediate type; is a autosomal dominant disease
Evidence codes: IEA electronic annotation

Associated genes (1):
- nefl (neurofilament light chain): implicated via orthology, IEA based on NEFL (Hsa)
